Cone-rod Dystrophy
Homo sapiens, PanelApp Australia gene panels (green: diagnostic grade; amber: borderline; red: low evidence)

This panel contains genes that cause non-syndromic cone and cone-rod dystrophies, characterised by cone photoreceptor degeneration, which may be followed by subsequent rod photoreceptor loss. This panel was developed and is maintained by RMH, and is a consensus panel used by VCGS. Consider using the broader Retinal Disorders superpanel when ophthalmological findings are not specific for this sub-group of disorders, particularly in individuals early in the diagnostic trajectory or where additional features are present.

Parent terms: is a Ophthalmological disorders

Genes on the panel (41):
- ABCA4 (ATP binding cassette subfamily A member 4): green, (biallelic; Cone-rod dystrophy 3, 604116) PMID:30679166
- ADAM9 (ADAM metallopeptidase domain 9): green, (biallelic; Cone-rod dystrophy 9, 612775) PMID:30679166
- AIPL1 (AIP like 1 HSP90 co-chaperone): green, (both monoallelic and biallelic; Leber congenital amaurosis 4, 604393; Cone-rod dystrophy, 604393) PMID:30679166
- CACNA1F (calcium voltage-gated channel subunit alpha1 F): green, (x-linked; Cone-rod dystropy, X-linked, 3, 300476) PMID:30679166
- CACNA2D4 (calcium voltage-gated channel auxiliary subunit alpha2delta 4): green, (biallelic; Retinal cone dystrophy 4, 610478) PMID:30679166
- CDHR1 (cadherin related family member 1): green, (biallelic; Cone-rod dystrophy 15, 613660) PMID:30679166
- CERKL (CERK like autophagy regulator): green, (biallelic; Cone-rod dystrophy) PMID:30679166
- CFAP410 (cilia and flagella associated protein 410): green, (biallelic; Retinal dystrophy with macular staphyloma, 617547) PMID:30679166 PMID:26294103
- CFAP418 (cilia and flagella associated protein 418): green, (biallelic; Cone-rod dystrophy 16, 614500; Retinitis pigmentosa 64, 614500) PMID:30679166
- CNGA3 (cyclic nucleotide gated channel subunit alpha 3): green, (biallelic; Achromatopsia 2MIM#216900) PMID:30679166
- CNGB3 (cyclic nucleotide gated channel subunit beta 3): green, (biallelic; Achromatopsia-3, 262300) PMID:30679166
- CREB3 (cAMP responsive element binding protein 3): amber, (biallelic; Retinal degeneration, MONDO:0004580, CREB3-related)
- CRX (cone-rod homeobox): green, (monoallelic; Cone-rod retinal dystrophy-2, 120970) PMID:30679166
- GUCA1A (guanylate cyclase activator 1A): green, (monoallelic; Cone dystrophy-3, MIM# 602093; Cone-rod dystrophy 14, MIM# 602093) PMID:30679166 PMID:9425234
- GUCY2D (guanylate cyclase 2D, retinal): green, (both monoallelic and biallelic; Cone-rod dystrophy 6 MIM#601777) PMID:30679166
- IFT57 (intraflagellar transport 57): amber, (biallelic; Bardet-Bield syndrome; ciliopathy - MONDO:0005308)
- IRX5 (iroquois homeobox 5): amber, (monoallelic; cone dystrophy, MONDO:0000455) PMID:33891002 PMID:28041643
- IRX6 (iroquois homeobox 6): amber, (monoallelic; cone dystrophy, MONDO:0000455) PMID:33891002
- KCNV2 (potassium voltage-gated channel modifier subfamily V member 2): green, (biallelic; Retinal cone dystrophy 3B MIM#610356) PMID:30679166 PMID:16909397
- MIR204 (microRNA 204): red, (monoallelic; Retinal dystrophy and iris coloboma with or without cataract (MIM#616722)) PMID:26056285 PMID:37321975
- OPN1LW (opsin 1, long wave sensitive): green, (x-linked; Blue cone monochromacy MIM#303700; Colourblindness, protan MIM#303900) PMID:30679166 PMID:25168334
- OPN1MW (opsin 1, medium wave sensitive): green, (x-linked; Blue cone monochromacy MIM#303700; Colourblindness, deutan MIM#303800) PMID:30679166 PMID:25168334
- OPN1SW (opsin 1, short wave sensitive): green, (monoallelic; Colorblindness, tritan MIM#190900) PMID:22065927 PMID:1531728
- PDE6C (phosphodiesterase 6C): green, (biallelic; Cone dystrophy 4 MIM#613093) PMID:30679166
- PDE6H (phosphodiesterase 6H): red, (monoallelic; Retinal Cone Dystrophy 3, 610024) PMID:30679166 PMID:15629837
- PITPNM3 (PITPNM family member 3): red, (monoallelic; Cone-rod dystrophy 5, 600977) PMID:30679166 PMID:17377520
- POC1B (POC1 centriolar protein B): green, (biallelic; Cone-rod dystrophy 20, 615973) PMID:30679166
- PROM1 (prominin 1): green, (both monoallelic and biallelic; Cone-rod dystrophy 12, 612657) PMID:30679166
- PRPH2 (peripherin 2): green, (monoallelic; Choroidal dystrophy, central areolar 2 MIM#613105) PMID:30679166
- RAB28 (RAB28, member RAS oncogene family): green, (biallelic; Cone-rod dystrophy 18, 615374) PMID:30679166 PMID:25356532
- RAX2 (retina and anterior neural fold homeobox 2): green, (both monoallelic and biallelic; Cone-rod dystrophy 11, MIM# 610381) PMID:30679166 PMID:15028672
- RIMS1 (regulating synaptic membrane exocytosis 1): red, (monoallelic; Cone-rod dystrophy 7, 603649) PMID:30679166
- RPGR (retinitis pigmentosa GTPase regulator): green, (x-linked; Cone-rod dystrophy, X-linked, 1, 304020) PMID:30679166
- RPGRIP1 (RPGR interacting protein 1): green, (biallelic; Cone-rod dystrophy 13, 608194) PMID:30679166
- SEMA4A (semaphorin 4A): amber, (biallelic; Cone-rod dystrophy 10, 610283) PMID:30679166 PMID:16199541
- SLC6A6 (solute carrier family 6 member 6): green, (biallelic; Hypotaurinemic retinal degeneration and cardiomyopathy MMI#145350) PMID:31345061 PMID:31903486
- TLCD3B (TLC domain containing 3B): green, (biallelic; Cone-rod dystrophy 22, MIM# 619531; Maculopathy) PMID:33077892
- TTLL5 (tubulin tyrosine ligase like 5): green, (biallelic; Cone-rod dystrophy 19,615860) PMID:30679166
- UBAP1L (ubiquitin associated protein 1 like): green, (biallelic; Retinal dystrophy, Zeitz-Han type, MIM# 621558) PMID:38420906
- UNC119 (unc-119 lipid binding chaperone): amber, (monoallelic; Cone-rod dystrophy 24, MIM# 620342) PMID:30679166 PMID:11006213
- VSX2 (visual system homeobox 2): red, (biallelic; smooth irides; lens subluxation) PMID:24001013
